Phenotype: cell death: absent
Species: Saccharomyces cerevisiae S288C
Database: Saccharomyces Genome Database phenotype annotations
Description: The cessation of the life of an individual cell.

Genes whose perturbation gives this phenotype (46):
- AIM9 (Aim9p): null, classical genetics, human caspase-10 PMID:22782902
- ASG1 (Asg1p): null, classical genetics, human caspase-10 PMID:22782902
- ATG1 (serine/threonine protein kinase ATG1): null, classical genetics, human caspase-10 PMID:22782902
- ATG13 (serine/threonine protein kinase regulatory subunit ATG13): null, classical genetics, human caspase-10 PMID:22782902
- ATG4 (cysteine protease ATG4): null, classical genetics, human caspase-10 PMID:22782902
- ATG8 (ubiquitin-like protein ATG8): null, classical genetics, human caspase-10 PMID:22782902
- BFR1 (Bfr1p): null, classical genetics, human caspase-10 PMID:22782902
- CUP9 (Cup9p): null, classical genetics, human caspase-10 PMID:22782902
- CWP1 (Cwp1p): null, classical genetics, human caspase-10 PMID:22782902
- FAR10 (Far10p): null, classical genetics, human caspase-10 PMID:22782902
- FAR11 (Far11p): null, classical genetics, human caspase-10 PMID:22782902
- FAR3 (Far3p): null, classical genetics, human caspase-10 PMID:22782902
- FAR7 (Far7p): null, classical genetics, human caspase-10 PMID:22782902
- FAR8 (Far8p): null, classical genetics, human caspase-10 PMID:22782902
- FUS3 (mitogen-activated serine/threonine-protein kinase FUS3): null, classical genetics, human caspase-10 PMID:22782902
- GAL4 (galactose-responsive transcription factor GAL4): null, classical genetics, human caspase-10 PMID:22782902
- GLN3 (nitrogen-responsive transcriptional regulator GLN3): null, classical genetics, human caspase-10 PMID:22782902
- GPA1 (guanine nucleotide-binding protein subunit alpha): null, classical genetics, human caspase-10 PMID:22782902
- ITT1 (RBR-type E3 ubiquitin transferase): null, classical genetics, human caspase-10 PMID:22782902
- KSS1 (mitogen-activated serine/threonine-protein kinase KSS1): null, classical genetics, human caspase-10 PMID:22782902
- LDB18 (Ldb18p): null, classical genetics, human caspase-10 PMID:22782902
- MBR1 (Mbr1p): null, classical genetics, human caspase-10 PMID:22782902
- MDM30 (SCF ubiquitin ligase complex subunit MDM30): null, classical genetics, human caspase-10 PMID:22782902
- MPH1 (3'-5' DNA helicase): null, classical genetics, human caspase-10 PMID:22782902
- MSN2 (stress-responsive transcriptional activator MSN2): null, classical genetics, human caspase-10 PMID:22782902
- NTH1 (alpha,alpha-trehalase NTH1): null, classical genetics, human caspase-10 PMID:22782902
- ORT1 (Ort1p): null, classical genetics, human caspase-10 PMID:22782902
- PMT5 (putative dolichyl-phosphate-mannose-protein mannosyltransferase PMT5): null, classical genetics, human caspase-10 PMID:22782902
- PPH21 (phosphoprotein phosphatase 2A catalytic subunit PPH21): null, classical genetics, human caspase-10 PMID:22782902
- PPH22 (phosphoprotein phosphatase 2A catalytic subunit PPH22): null, classical genetics, human caspase-10 PMID:22782902
- PPH3 (phosphoprotein phosphatase PP4 catalytic subunit PPH3): null, classical genetics, human caspase-10 PMID:22782902
- PTC2 (type 2C protein phosphatase PTC2): null, classical genetics, human caspase-10 PMID:22782902
- PTC3 (type 2C protein phosphatase PTC3): null, classical genetics, human caspase-10 PMID:22782902
- RPL21B (60S ribosomal protein eL21 RPL21B): null, classical genetics, human caspase-10 PMID:22782902
- SLT2 (mitogen-activated serine/threonine-protein kinase SLT2): null, classical genetics, human caspase-10 PMID:22782902
- SSM4 (E3 ubiquitin-protein ligase SSM4): null, classical genetics, human caspase-10 PMID:22782902
- SSN2 (Ssn2p): null, classical genetics, human caspase-10 PMID:22782902
- STE11 (mitogen-activated protein kinase kinase kinase STE11): null, classical genetics, human caspase-10 PMID:22782902
- STE20 (mitogen-activated protein kinase kinase kinase kinase STE20): null, classical genetics, human caspase-10 PMID:22782902
- STE7 (mitogen-activated protein kinase kinase STE7): null, classical genetics, human caspase-10 PMID:22782902
- TPK1 (cAMP-dependent protein kinase catalytic subunit TPK1): null, classical genetics, human caspase-10 PMID:22782902
- TPK2 (cAMP-dependent protein kinase catalytic subunit TPK2): null, classical genetics, human caspase-10 PMID:22782902
- TPK3 (cAMP-dependent protein kinase catalytic subunit TPK3): null, classical genetics, human caspase-10 PMID:22782902
- VPS30 (beclin 1): null, classical genetics, human caspase-10 PMID:22782902
- VPS64 (Vps64p): null, classical genetics, human caspase-10 PMID:22782902
- WHI3 (mRNA-binding protein WHI3): null, classical genetics, human caspase-10 PMID:22782902
